YBX3 (Y-box binding protein 3)
Homo sapiens, ChEA3 tissue library, skin

Content: genes co-expressed with the factor in samples of this tissue

Co-expressed genes (300):
SH3RF2, ZNF750, SACK1C, TRIM29, PPP1R13L, PPP1R13B, IL22RA1, GATA3, PAK6, RAPGEFL1, ESRP2, KIAA1671, ACVR1B, MAPK13, RXRA, ABLIM1, JUP, FOSL2, PPL, KLF5, WFDC5, PERP, IL20RA, ZBTB7C, NECTIN4,
GRHL3, CASZ1, DLX5, PKP1, NECTIN1, FOXN1, ATP6V1C2, ITM2B, CLDN1, GRHL2, NHSL3, CELSR2, SACK1H, AQP3, ABLIM2, PLA2G4F, CMIP, FGFR3, CYP26B1, VIPR1, LPAR5, EFNA3, BICD2, KLK11, PARD6G,
CDC42BPG, BCL6, KLF3, LGALSL, ETS2, EVPL, PDZD2, KLK1, OTX1, LYPD3, HR, DOCK9, NOD2, ARHGEF4, CCDC120, MINK1, LAD1, MFSD6, IFFO2, MAL2, ALOXE3, ESRP1, TTC22, KDM2A, DUOXA1,
TACSTD2, TINCR, ARHGAP40, PTK6, KLF4, NCCRP1, MARK2, GAREM1, PTPN3, CERS3, PROM2, LRP4, C6orf132, THBD, PPP2R2C, NIPAL4, BNIPL, XG, ARHGEF5, SH3GLB2, ZBTB7B, KPLCE, CA12, KCTD1, PKP3,
DUOX1, CDS1, DLL1, SOX7, LY6G6C, PLEKHN1, MAST4, RAB5B, DSC3, ZBTB7A, ARHGAP27, PLA2G4E, ZNF385A, RALBP1, RAB25, SLC22A23, WWC1, TET3, COBL, IL18, CAMSAP3, SACK1G, KCTD15, PGLYRP3, TMEM184A,
RIPK4, EPHX3, EPN2, ALOX12B, PIK3C2B, IL36R, ALDH2, PIM1, EGR3, LTB4R, FBRSL1, ANKRD35, KRT1, CCDC6, LY6D, SP6, ALDH3A2, CTNNBIP1, ALDH3B2, LRATD1, SPINT1, FGFR2, GRHL1, NMNAT3, GPT2,
ANO9, SACK1F, MPP7, INAVA, ADIPOR1, EPS8L2, MBD2, ALS2CL, MFSD2A, DLX3, CTNND1, CXCL14, CEP170B, PRRG4, CDSN, RAB10, RHOV, UNC93A, EPHB6, ANO1, THEM5, TPPP, BPIFC, CWH43, KRT80,
IL37, DMKN, CASP14, MAP7, BSPRY, GJB3, TACC2, KRT10, RAB40C, CDHR1, PPP1R14C, GPBP1L1, REEP4, MPZL2, TMEM79, GSDMC, PTPRF, MAFB, BRD1, EPB41L4B, TP63, CRYBG2, HLF, C1orf21, CALCOCO1,
SLC39A2, SEMA4A, SMG7, CHP2, TGM5, BAIAP2, GRB7, IRX4, GSDMA, TUFT1, DOK4, FHIP1A, CKMT1B, RASSF5, ANXA9, HIP1R, ANO8, PLEKHG5, MBD6, GCSAM, SEPTIN8, B4GALNT3, DSP, MYCL, KIFC2,
LCE5A, CLIP1, BARX2, ARHGAP32, JAG2, CDC50B, TP53AIP1, PER1, NBEAL2, MKNK2, HSD11B2, HOPX, KRT78, NGEF, AUTS2, EGLN3, SBSN, IL1R2, ATG9B, SLAIN2, MUC15, POF1B, HS3ST6, NMU, SCEL,
GRIP1, ZNF185, KPRP, SH3D19, IL1RN, PCGF3, TNS4, TEF, CLCA2, CSTA, CEBPG, PLCH2, SEMA3F, IMPA2, BTBD16, SDR16C5, MTMR1, HOMER2, STK24, ELOVL7, ULK1, RTN3, KIAA1217, ETV3, CELSR1,
DLG2, BICDL1, ADAM15, BLNK, ULK3, MYO5B, ADGRF4, EPPK1, TBC1D3L, BICDL2, SRSF5, DLG5, NR1D1, CYP4F12, PLB1, SACK1B, S1PR5, WNT3A, SIK1, DACT2, SPPL3, BHLHE40, RALGDS, SDR42E1, FAM110C
